hsa-miR-513a-5p
Homo sapiens, Harmonizome dataset TargetScan Predicted Nonconserved microRNA Targets

Link: http://www.targetscan.org/cgi-bin/targetscan/vert_70/targetscan.cgi?mirg=hsa-miR-513a-5p
Set type: microRNA
Association: target gene-microRNA associations predicted using nonconserved miRNA seed sequences
Measurement: association by computational motif search

Genes (570):
ZNF44, C9orf152, NDUFAF5, USP46, CUBN, SLC1A2, ZNF200, AKAP13, SPRYD3, ANKRD12, TTR, FBXO34, ALG9, NKIRAS1, CLSTN2, MT1F, MTHFD1L, KIAA0586, ADGRV1, EHBP1, ERAP1, IMPA2, CTH, SH3GL3, SPICE1,
MORC3, C22orf39, DSP, FERRY3, TANC1, MAL, TLR5, GPR39, HSF5, RUNDC1, APOOL, RORB, LIN7C, SAMD8, VEPH1, POLR2E, FBXO31, SYAP1, SOD1, ANKRD13C-DT, MALT1, TMEM50B, BTN1A1, PET117, ZNF599,
AKAP4, DNASE2B, CBLB, TRPM3, TAF1D, GPX7, CSNK1G1, CLEC14A, RIGI, PHF12, GATB, ACTR5, FN1, MED30, MCHR2, ZNF157, GCSAM, CDH8, SLC13A1, LAMB4, XKR3, EEF1A1, CCDC82, KRTAP4-2, TPR,
BUB3, ETV7, ABTB3, ECHDC2, POLR3B, POLI, OLFM1, CTNND1, ZBTB1, KCNB2, ZNF665, CYTIP, ZNF799, DTNA, RAB5A, NEU1, ZNF346, ACKR4, TOX4, PRR30, ABCB5, ADAP2, ZNF562, RMDN2, BDKRB2,
ZNF443, ZNF112, BMS1, ZNF84, ZNF114, ZNF257, SCG5, RASEF, C2orf72, STX17, ZNF287, STX7, DSN1, STING1, NDUFC2-KCTD14, KCTD14, DAZL, NDST3, NSUN7, DPYD, UBE2D1, ZNF440, CD83, MASP2, AQP4,
LCE3D, EPHB2, USP4, POLR2H, SURF6, LOC100506422, STAT1, THUMPD1, AFAP1L1, SNRPE, ENTPD6, SNX30, PATE4, ZNF624, BHMT, UBN2, SLC25A5, DNAJC16, MGP, HMGCS2, MPPE1, ZNF514, NR2C2, ARFGEF1, ATL2,
FANCG, F8, TSPAN6, TBCEL, MARCKSL1, GPA33, GNG13, CA13, SOHLH2, VGLL1, GALR1, RCAN1, USP44, PDGFD, ZNF518B, EPS8, AMPD3, ZNF609, CCDC191, TSTD3P, CEP19, DAZ4, KBTBD4, RGS16, ZNF329,
DAZ1, DAZ2, DAZ3, H2AC19, DCTN2, H2AC18, SLC45A2, DCTN4, CCN4, CCDC169-SOHLH2, PTGDR2, ATF6B, RBM19, HEMK1, PTER, ZDHHC17, TBC1D9B, FIZ1, DRC9, RGS21, FAM3B, CTBP2, MADCAM1, SPRTN, PDZRN4,
ABCA6, LILRA1, CSNK1A1L, THNSL2, M6PR, WDR90, TMEM250, ZNF780B, DHRS4, NCBP3, EEF1AKMT2, ZNF544, SETD1B, TRUB2, CRISPLD1, ENTREP2, ACSS1, PCP4, ARRDC4, RNF224, ARMC5, PNPLA7, ODAD2, CACNA1B, DUSP22,
SLITRK5, NRBP1, RGS5, CRIPAK, SAMD9L, XDH, PNP, DHRS4L1, FAM184A, ALDH5A1, VIPAS39, HHIP, FOXR2, PAMR1, ZC3H4, CDC40, DTX3L, LCORL, NHLRC3, UGT2B28, TSPEAR, HNF1A, AP5M1, CPT1A, STAM,
PEX5, BORA, CRK, COX11, ZNF780A, ZNF792, SLC35B4, TNNT3, DOK7, GPR156, CHL1, SLC30A8, NRXN1, SLC36A4, CSGALNACT1, BRD1, DDX5, CKAP4, USP9Y, DCAF13, CTNS, KIF21B, RASGRP3, LMTK2, INSYN2B,
SHLD2, MYCBP2, ERICH3, EI24, ABHD12B, NPC1, UGT2B10, ASB13, MYOZ3, FUNDC2, MRO, ACTR2, NEDD4L, ZNF552, GMFB, MOAP1, RNF103, LDHC, TLE4, MAPK9, OTOP2, DDX60L, VPS35, KCTD2, MUCL1,
NIPA2, ZNF397, TMEM132C, KCNA3, RAD18, DDT, DHRS4L2, GSTM3, ZNF655, SCML4, ABCA9, UGT2B11, CSTPP1, ZNF449, CACNA1C, PLPPR5, COA7, PYDC1, VRK1, MRPL14, ANOS1, SEMA6A, ZNF502, SEPTIN14, CERKL,
RAB40C, SRRM5, CD55, ABCA12, KDM3B, SERPINB11, CD2, NF2, PAQR5, FBXO30, SLC25A3, CCL15, DNAJB5, TLR7, CHRNA9, C9, ISLR2, MPPED2, GTF2I, CHD7, UBA5, SLC25A29, NATD1, JMJD1C, NPEPL1,
IQGAP2, SECISBP2, ARL4C, ZNF275, RTL9, AARS2, TLR6, ZNF22-AS1, ATP6V1G2, VENTX, OXSR1, THBS2, CYTH4, ZNF547, ACOX3, NR3C2, UBE2H, ADAMTS18, ZNF415, C10orf105, TSHR, ZBTB5, SOX21, CEACAM19, IL25,
NAPB, PPIL4, P2RX2, WARS1, IFNG, JPH1, STARD7, TNPO1, MIS12, PARD3, PDIK1L, ADH1B, ARFGAP3, CFDP1, CCR8, NECAB1, POLN, TIAL1, SYT1, FDX2, GOSR1, COLEC10, S1PR2, SV2B, ZDHHC23,
MORN4, SIGLEC14, SLC35F2, ADGRL1, POLD3, ZNF197, GGNBP2, MRPL33, NFIL3, HS6ST3, LNPK, NIPA1, ARC, PNPT1, KRTAP6-3, TBC1D8B, PSME3IP1, CRH, DNAJA2, MAGOHB, CIB2, SPTSSA, GAREM2, CD8B, RBP4,
AKAP11, TNFAIP8L2-SCNM1, TMX4, DGKB, JCAD, ZNF566, QRSL1, TRIM10, PPP1R2, RAC2, PEX11A, NEU3, EPS15, SCNM1, GAL3ST3, MAGEB4, FUT4, UBE2A, MID1, HECW2, BLTP3A, POLR1D, FCGR2C, VAMP3, ZNF558,
NSF, EVI5, RASSF2, BCL2L14, SCN1A, MAP4K5, AMER1, MAP2K1, PARP12, SMIM43, PDE6C, LIMK2, CORO2B, UBXN4, ANAPC7, CMC2, SARAF, ZRANB2, PLEK, DMRTB1, NDFIP2, DGCR8, ZNF100, KLHL4, ZMAT4,
SDC1, APEX1, LY75, C18orf63, DNAH17, EP300, ZNF211, CD300LG, MYB, SNAPIN, TET1, CR1, PDZD11, GRPR, KLHL12, NOL10, CEBPG, GPRASP3, CDC5L, RAB18, LONRF2, ZNF469, CD28, MIER3, MPPED1,
PADI3, SLC6A3, DNMBP, SMIM19, PRKCA, DISC1, CLEC4F, ACSS2, MEPE, ZDHHC20, ATP6AP2, PECAM1, FBXO4, FCRL5, KCNMB2, ANP32B, CNR1, PFKFB2, IL1RAP, PLAUR, CCL8, NALCN, EDNRB, ASPHD2, COL5A3,
RCCD1, LRRK2, ADAMTSL3, APOL6, PPP4R1, SERPINB8, POFUT2, RAPGEF3, LOC100533997, DPH5, ANO6, NAT2, UNC5A, SNX18, INAVA, GPI, SEC14L1, KRT6C, SLC25A11, UCN2, GDNF, NPTN, MTPAP, BPIFB1, NCOR1,
SOX4, WHR1, MAGEA5P, ZNF185, SPTY2D1, GTSF1, CLEC1A, IL6ST, KCND3, FAM228A, RSKR, KL, CTSO, STX5, MTHFS, ST20-MTHFS, VPS26A, RBM4B, PHLDB1, MAPKAPK3
